# cellular response to sucrose stimulus

Organism: Mus musculus
Source: Gene Ontology annotations
Aspect: biological process
Evidence codes: IEA electronic annotation; ISO sequence orthology

Any process that results in a change in state or activity of a cell (in terms of movement, secretion, enzyme production, gene expression, etc.) as a result of a sucrose stimulus.

Genes annotated directly (1):
- Calcrl (calcitonin receptor-like): involved in, IEA; ISO

Identifier: GO:0071329
Parent terms: is a response to sucrose; is a cellular response to disaccharide stimulus
